# NADH pyrophosphatase activity

Organism: Aspergillus nidulans FGSC A4
Source: Gene Ontology annotations
Aspect: molecular function
Evidence codes: IBA biological aspect of ancestor

Catalysis of the reaction: NADH + H2O = AMP + NMNH + 2 H+.

Genes annotated directly (2):
- ANIA_08204 (NAD(+) diphosphatase): enables, IBA
- ANIA_10096 (NUDIX hydrolase): enables, IBA

Identifier: GO:0035529
Synonyms: NADH diphosphatase activity; NADH pyrophosphohydrolase activity
Parent terms: is a dinucleotide phosphatase activity
